Organism: Homo sapiens
Source: Harmonizome dataset COMPARTMENTS Text-mining Protein Localization Evidence Scores
Set type: cellular component
Association: protein-cellular component associations from automated text-mining of biomedical literature
Measurement: association by text-mining

Genes (37):
- COL7A1 (collagen type VII alpha 1 chain)
- RARA (retinoic acid receptor alpha)
- NID1 (nidogen 1)
- COL17A1 (collagen type XVII alpha 1 chain)
- FRAS1 (Fraser extracellular matrix complex subunit 1)
- CD44 (CD44 molecule (IN blood group))
- FREM3 (FRAS1 related extracellular matrix 3)
- FREM1 (FRAS1 related extracellular matrix 1)
- CD79A (CD79a molecule)
- FN1 (fibronectin 1)
- FREM2 (FRAS1 related extracellular matrix 2)
- UBL7 (ubiquitin like 7)
- LAMB2 (laminin subunit beta 2)
- FTL (ferritin light chain)
- FTH1 (ferritin heavy chain 1)
- COL4A5 (collagen type IV alpha 5 chain)
- SDC2 (syndecan 2)
- COL4A3 (collagen type IV alpha 3 chain)
- ALB (albumin)
- AOPEP (aminopeptidase O (putative))
- LAMA3 (laminin subunit alpha 3)
- LAMC2 (laminin subunit gamma 2)
- ITGA6 (integrin subunit alpha 6)
- GPR83 (G protein-coupled receptor 83)
- LAMA4 (laminin subunit alpha 4)
- FANCB (FA complementation group B)
- LAMA2 (laminin subunit alpha 2)
- IVL (involucrin)
- NID2 (nidogen 2)
- COL14A1 (collagen type XIV alpha 1 chain)
- KRT1 (keratin 1)
- PLEC (plectin)
- C3 (complement C3)
- FBN1 (fibrillin 1)
- SERPINB8 (serpin family B member 8)
- TNC (tenascin C)
- CFB (complement factor B)

Gene list: lamina densa
The electron-dense layer of the basal lamina; lies just below the lamina lucida. (Gene Ontology, GO_0008003)
